hsa-miR-3130-5p
Homo sapiens, Harmonizome dataset TargetScan Predicted Conserved microRNA Targets

Link: http://www.targetscan.org/cgi-bin/targetscan/vert_70/targetscan.cgi?mirg=hsa-miR-3130-5p
Set type: microRNA
Association: target gene-microRNA associations predicted using conserved miRNA seed sequences
Measurement: association by computational motif search

Genes (152):
SAMD5, PAFAH2, SLITRK3, MYCN, AKAP7, SIM1, RFC1, CLCN5, CIITA, B3GAT3, UBE2R2, TM9SF3, ADCY1, ANKH, GOLM2, YAP1, LIN54, TLCD3A, MKRN1, ST6GAL1, KIF6, AMOTL2, RAB14, TET3, EPHA7,
ATP2B1, ASIC1, DEPDC1B, SLC31A1, RWDD4, CITED4, SORL1, LAMP1, PRPF40A, RBL1, CTDSPL2, WNT7B, MBTD1, TNKS2, HHIP, FOXP2, THRB, LTN1, NRIP3, LCOR, HAS3, TTYH3, FZD4, CILK1, ZRANB1,
SIRPA, UPF1, PCDHA4, PCDHA2, PCDHA1, PCDHAC2, PCDHA6, PCDHAC1, PCDHA9, PCDHA7, PCDHA8, PCDHA5, PCDHA3, R3HDM2, PCDHA10, PCDHA11, PCDHA12, HSPA5, PCDHA13, SETDB1, RORB, TAB2, CSMD3, WRNIP1, CDK6,
JPH3, GTF3C2, LINC02915, RGS9BP, KMT5A, MAML3, RNF141, TMOD3, CACNB4, RAD23B, ZMYM2, ASB4, WDR82, ILF3, SPSB1, RCVRN, CSRNP2, DDAH2, CS, STC2, GYS1, USF3, ACVR2B, TBX15, NLGN2,
PBX1, PHF8, CBFA2T2, CERS5, FGF9, JMY, PTCH1, SRGAP1, RBMS1, ENY2, TNRC6B, PLAU, ZDHHC18, CCSER2, TPM3, BMPR1A, SMG6, ARF3, KPNA6, MFHAS1, ITGBL1, PAX5, ANKRD52, RASGRF1, ACIN1,
RNF144B, TNRC6C, TRIOBP, ZCCHC3, SCARA3, KLHL31, MATCAP1, RRP15, ZBTB5, PEX26, MACC1, KDM2A, TANC2, TAOK1, ENAH, CDC50A, TMED5, DRP2, AFF2, PI15, VANGL1, AAK1, RIMOC1, NACC2, GATAD2B,
ZMAT3, HNRNPA3
